retrograde vesicle-mediated transport, Golgi to ER (GO:0006890)
Drosophila melanogaster, FlyEnrichr library GO Biological Process 2018

Set type: genes annotated to a Gene Ontology biological process

Genes (22):
Rint1, ArfGAP3, CG11857, deltaCOP, Slh, beta'COP, CG5946, Ykt6, zetaCOP, Syx18, Cog7, CG7011, CG9536, Cog4, sau, CG31729, CG4293, alphaCOP, Use1, Sec22, Rab6, CG43322
